Organism: Homo sapiens
Source: Enrichr library lncHUB lncRNA Co-Expression
Set type: genes whose expression correlates most with the named gene across public RNA-seq samples
Resource: https://amp.pharm.mssm.edu/lnchub/

Genes (100):
- AGO3 (argonaute RISC catalytic component 3)
- ANKAR (ankyrin and armadillo repeat containing)
- ANKRD36 (ankyrin repeat domain 36)
- ANKRD36B (ankyrin repeat domain 36B)
- ANKRD44 (ankyrin repeat domain 44)
- ANKRD61 (ankyrin repeat domain 61)
- ARID1B (AT-rich interaction domain 1B)
- ARL17A (ARF like GTPase 17A)
- ARL17B (ARF like GTPase 17B)
- ATAD2B (ATPase family AAA domain containing 2B)
- BAZ2B (bromodomain adjacent to zinc finger domain 2B)
- BDP1 (BDP1 general transcription factor IIIB subunit)
- BIRC6 (baculoviral IAP repeat containing 6)
- BPTF (bromodomain PHD finger transcription factor)
- BTBD18 (BTB domain containing 18)
- C11orf65 (chromosome 11 open reading frame 65)
- CARF (calcium responsive transcription factor)
- CD160 (CD160 molecule)
- CHD9 (chromodomain helicase DNA binding protein 9)
- DNHD1 (dynein heavy chain domain 1)
- EBLN2 (endogenous Bornavirus like nucleoprotein 2)
- FAM186B (family with sequence similarity 186 member B)
- GCNT7 (glucosaminyl (N-acetyl) transferase family member 7)
- GPATCH2L (G-patch domain containing 2 like)
- GPR52 (G protein-coupled receptor 52)
- HELZ (helicase with zinc finger)
- HMBOX1 (homeobox containing 1)
- INO80D (INO80 complex subunit D)
- KANSL1 (KAT8 regulatory NSL complex subunit 1)
- KMT2A (lysine methyltransferase 2A)
- KMT2C (lysine methyltransferase 2C)
- LRRC37A (leucine rich repeat containing 37A)
- LRRC37A2 (leucine rich repeat containing 37 member A2)
- MBD5 (methyl-CpG binding domain protein 5)
- MDM4 (MDM4 regulator of p53)
- MGA (MAX dimerization protein MGA)
- MYSM1 (Myb like, SWIRM and MPN domains 1)
- N4BP2L2 (NEDD4 binding protein 2 like 2)
- NFAT5 (nuclear factor of activated T cells 5)
- NKTR (natural killer cell triggering receptor)
- NPIPB8 (nuclear pore complex interacting protein family member B8)
- NPIPB9 (nuclear pore complex interacting protein family member B9)
- NUTM2G (NUT family member 2G)
- OCLM
- OGT (O-linked N-acetylglucosamine (GlcNAc) transferase)
- PHC3 (polyhomeotic homolog 3)
- PIKFYVE (phosphoinositide kinase, FYVE-type zinc finger containing)
- POU5F2 (POU domain class 5, transcription factor 2)
- PROX2 (prospero homeobox 2)
- RC3H1 (ring finger and CCCH-type domains 1)
- RGL4 (ral guanine nucleotide dissociation stimulator like 4)
- RSKR (ribosomal protein S6 kinase related)
- SHPRH (SNF2 histone linker PHD RING helicase)
- SMG1 (SMG1 nonsense mediated mRNA decay associated PI3K related kinase)
- SPATA31G1 (SPATA31 subfamily G member 1)
- SPDYE1 (speedy/RINGO cell cycle regulator family member E1)
- SPDYE16 (speedy/RINGO cell cycle regulator family member E16)
- SPDYE2 (speedy/RINGO cell cycle regulator family member E2)
- SPDYE21 (speedy/RINGO cell cycle regulator family member E21)
- SPDYE2B (speedy/RINGO cell cycle regulator family member E2B)
- SPDYE5 (speedy/RINGO cell cycle regulator family member E5)
- SPDYE6 (speedy/RINGO cell cycle regulator family member E6)
- SPDYE9 (speedy/RINGO cell cycle regulator family member E9)
- SREK1 (splicing regulatory glutamic acid and lysine rich protein 1)
- TAS2R13 (taste 2 receptor member 13)
- TAS2R19 (taste 2 receptor member 19)
- TAS2R20 (taste 2 receptor member 20)
- TAS2R3 (taste 2 receptor member 3)
- TAS2R30 (taste 2 receptor member 30)
- TAS2R31 (taste 2 receptor member 31)
- TAS2R4 (taste 2 receptor member 4)
- TAS2R43 (taste 2 receptor member 43)
- TAS2R46 (taste 2 receptor member 46)
- TAS2R50 (taste 2 receptor member 50)
- TET2 (tet methylcytosine dioxygenase 2)
- TMPPE (transmembrane protein with metallophosphoesterase domain)
- TNRC6B (trinucleotide repeat containing adaptor 6B)
- TSSK4 (testis specific serine kinase 4)
- TUT4 (terminal uridylyl transferase 4)
- TYW5 (tRNA-yW synthesizing protein 5)
- UBN2 (ubinuclein 2)
- USF3 (upstream transcription factor family member 3)
- USP34 (ubiquitin specific peptidase 34)
- VPS13B (vacuolar protein sorting 13 homolog B)
- VPS13C (vacuolar protein sorting 13 homolog C)
- WDPCP (WD repeat containing planar cell polarity effector)
- ZBTB37 (zinc finger and BTB domain containing 37)
- ZMYM6 (zinc finger MYM-type containing 6)
- ZNF141 (zinc finger protein 141)
- ZNF26 (zinc finger protein 26)
- ZNF445 (zinc finger protein 445)
- ZNF451 (zinc finger protein 451)
- ZNF460 (zinc finger protein 460)
- ZNF493 (zinc finger protein 493)
- ZNF546 (zinc finger protein 546)
- ZNF717 (zinc finger protein 717)
- ZNF782 (zinc finger protein 782)
- ZNF808 (zinc finger protein 808)
- ZNF81 (zinc finger protein 81)
- ZNF852 (zinc finger protein 852)

Set: SDCBP2-AS1
